Organism: Rattus norvegicus
Source: Gene Ontology annotations
Aspect: cellular component
Evidence codes: IEA electronic annotation; ISO sequence orthology

Genes annotated directly (1):
- Linc00176 (long intergenic non-protein coding RNA 176): part of, IEA

Genes annotated directly: part of, ISO (17):
- Prpf6 (pre-mRNA processing factor 6)
- Txnl4b (thioredoxin-like 4B)
- Pdcd7 (programmed cell death 7)
- Prpf4b (pre-mRNA processing factor 4B)
- Snrnp25 (small nuclear ribonucleoprotein U11/U12 subunit 25)
- Snrpepl2 (small nuclear ribonucleoprotein polypeptide E like 2)
- Snrpg (small nuclear ribonucleoprotein polypeptide G)
- Snrpd3 (small nuclear ribonucleoprotein D3 polypeptide)
- Snrnp35 (small nuclear ribonucleoprotein U11/U12 subunit 35)
- Snu13 (small nuclear ribonucleoprotein 13)
- Snrpe (small nuclear ribonucleoprotein polypeptide E)
- Snrpgl1 (small nuclear ribonucleoprotein polypeptide G like 1)
- Snrpd2 (small nuclear ribonucleoprotein D2 polypeptide)
- Snrpd1 (small nuclear ribonucleoprotein D1 polypeptide)
- Sf3b4 (splicing factor 3B subunit 4)
- Phf5a (PHD finger protein 5A)
- Snrnp48 (small nuclear ribonucleoprotein U11/U12 subunit 48)

Genes annotated directly: part of, IEA; ISO (20):
Zmat5, Scnm1, Snrpb, Sart1, Prpf3, Eftud2, Sf3b3, Sf3b6, Sf3b1, Ddx23, Snrnp200, Sf3b5, Snrnp40, Prpf31, Prpf4, Usp39, Sf3b2, Prpf8, Cenatac, Snrpf

GO term: U12-type precatalytic spliceosome
A spliceosomal complex that is formed by the recruitment of the preassembled U4atac/U6atac.U5 tri-snRNP to the U12-type prespliceosome. Although all 5 snRNPs are present, the precatalytic spliceosome is catalytically inactive. The precatalytic spliceosome includes many proteins in addition to those found in the U11, U12 and U4atac/U6atac.U5 snRNPs.
Identifier: GO:0071016
Synonyms: minor precatalytic spliceosome
Parent terms: is a U12-type spliceosomal complex; is a precatalytic spliceosome
